Organism: Xenopus laevis
Source: Gene Ontology annotations
Aspect: cellular component
Evidence codes: IEA electronic annotation; ISS sequence or structural similarity

Genes annotated directly (2):
- stmn2.L (stathmin 2 L homeolog): located in, ISS
- stmn2.S (stathmin 2 S homeolog): located in, ISS

Genes annotated directly: located in, IEA (22):
- cyth1.S (cytohesin 1 S homeolog)
- eps8.S
- dbn1.S (drebrin 1 S homeolog)
- myo9a.S (myosin 9a S homeolog)
- ptprd.L (protein tyrosine phosphatase receptor type D L homeolog)
- dpysl3.L (dihydropyrimidinase like 3 L homeolog)
- dpysl2.S (dihydropyrimidinase like 2 S homeolog)
- dpysl2.L (dihydropyrimidinase like 2 L homeolog)
- mapk8ip3.L (mitogen-activated protein kinase 8 interacting protein 3 L homeolog)
- ptprd.S (protein tyrosine phosphatase receptor type D S homeolog)
- dbn1.L (drebrin 1 L homeolog)
- ptprs.S (protein tyrosine phosphatase receptor type S S homeolog)
- palld.S (palladin, cytoskeletal associated protein S homeolog)
- elavl4.L (ELAV like neuron-specific RNA binding protein 4 L homeolog)
- palld.L (palladin, cytoskeletal associated protein L homeolog)
- l1cam.S (L1 cell adhesion molecule S homeolog)
- tenm2.L (teneurin transmembrane protein 2 L homeolog)
- zpr1.L (ZPR1 zinc finger L homeolog)
- exoc8.S (exocyst complex component 8 S homeolog)
- dpysl3.S (dihydropyrimidinase like 3 S homeolog)
- eps8.L
- exoc3.L (exocyst complex component 3 L homeolog)

Genes annotated directly: located in, ISS; IEA (5):
- cdk5.L (cyclin-dependent kinase 5 L homeolog)
- fmr1.S (fragile X messenger ribonucleoprotein 1 S homeolog)
- fgf13.L
- abitram.S (actin binding transcription modulator S homeolog)
- fmr1.L (fragile X messenger ribonucleoprotein 1 L homeolog)

Further genes annotated to more specific terms (5):
- gap43.L
- flrt3.L (fibronectin leucine rich transmembrane protein 3 L homeolog)
- lamp5.S (lysosomal associated membrane protein family member 5 S homeolog)
- gap43.S
- flrt3.S (fibronectin leucine rich transmembrane protein 3 S homeolog)

GO term: growth cone
The migrating motile tip of a growing neuron projection, where actin accumulates, and the actin cytoskeleton is the most dynamic.
Identifier: GO:0030426
Parent terms: is a site of polarized growth; part of distal axon
Child terms with annotated genes: growth cone membrane (5); axonal growth cone (1); growth cone filopodium (2)
